RAN
Homo sapiens, Enrichr library BioPlex 2017

Set type: proteins that physically interact with the named protein or belong to its complex
Resource: http://bioplex.hms.harvard.edu/

Genes (22):
- AKIRIN1 (akirin 1)
- AKIRIN2 (akirin 2)
- CDCA2 (cell division cycle associated 2)
- DLGAP5 (DLG associated protein 5)
- IKBIP (IKBKB interacting protein)
- IPO9 (importin 9)
- KPNA4 (karyopherin subunit alpha 4)
- KPNB1 (karyopherin subunit beta 1)
- NEMP1 (nuclear envelope integral membrane protein 1)
- NEMP2 (nuclear envelope integral membrane protein 2)
- NUP153 (nucleoporin 153)
- NUP214 (nucleoporin 214)
- NUP62 (nucleoporin 62)
- NUTF2 (nuclear transport factor 2)
- RANBP2 (RAN binding protein 2)
- RANGAP1 (Ran GTPase activating protein 1)
- RANGRF (RAN guanine nucleotide release factor)
- RCC1 (regulator of chromosome condensation 1)
- RGPD2 (RANBP2 like and GRIP domain containing 2)
- RGPD5 (RANBP2 like and GRIP domain containing 5)
- RGPD8 (RANBP2 like and GRIP domain containing 8)
- UBE2I (ubiquitin conjugating enzyme E2 I)
